Disease: isolated congenital adermatoglyphia
Species: Homo sapiens
Database: GenCC gene-disease validity submissions
Identifier: MONDO:0007619

Genes (1):
- SMARCAD1 (SNF2 related chromatin remodeling ATPase with DExD box 1): strong (autosomal dominant, Labcorp Genetics (formerly Invitae)) PMID:21820097 PMID:24664640; supportive (autosomal dominant, Orphanet) PMID:21820097; strong (autosomal dominant, PanelApp Australia) PMID:29409814
